Organism: Homo sapiens
Source: Enrichr library Cancer Cell Line Encyclopedia
Set type: genes highly expressed in a cancer cell line relative to other lines
Resource: https://portals.broadinstitute.org/ccle/home

Genes (193):
SEPTIN1, ACAP1, ADAMTS10, ADGRF3, ALDH1A2, AMPD3, ANAPC10, ANGPTL6, APLN, APOL4, ARHGAP19-SLIT1, ARPP21, ASPRV1, B4GALNT4, BCL11B, BMP2K, C19orf81, C6orf147, C9, CARMIL2, CCDC171, CCR4, CD247, CD28, CD3D,
CD3E, CD3G, CD5, CD6, CD7, CHI3L2, CHRNA9, COPS4, COX18, CPO, CRTAM, CTSW, DAND5, DMC1, DNAAF3, DNTT, ERG, FAM124B, FLJ16779, FLJ38379, FLT4, GCSAML, GDF10, GIMAP1, GIMAP4,
GIMAP6, GIMAP7, GIMAP8, GPR171, GRAP2, GZMM, H3C1, H3C11, H3C3, H3C8, H4C1, H4C7, HEMGN, HESX1, HHIP, HIVEP3, HSF5, ICOS, IFNW1, IGLL1, INTS15, IPO11, IRGM, ITK, KBTBD12,
KCNH2, KIR2DL1, KIR3DL2, LAIR1, LCK, LCP2, LCT, LEF1, LIME1, LINC01550, LINC02878, LOC100129726, LOC100130503, LOC100132707, LOC100505481, LOC100505491, LOC100505906, LOC100505920, LOC100506247, LOC100506327, LOC100506838, LOC100506898, LOC100507250, LOC100507277, LOC100507600,
LOC100652798, LOC282997, LOC338799, LOC340107, LOC386597, LOC390940, LOC439949, LOC641518, LOC646576, LOC91450, LRCH4, LRP2BP, LRRC18, LRRC70, LY6H, LYL1, MYLK2, MYO18B, MYO1G, MYT1L, NBPF3, NCR3, NFE2, NINJ2, NKAIN4,
NKD2, NKX2-5, NLRC3, NRROS, NTN3, OGN, OOEP, PAFAH2, PDE6G, PHF14, PHF7, PLCH1, PRKCQ, PVRIG, RFESD, RGL4, RGS18, RHEX, RHOH, RORB, RSAD2, RUNX1, SASH3, SCGB3A1, SCN7A,
SELL, SETD1A, SH2D1A, SHQ1, SIGLEC6, SLA2, SLC39A3, SLC7A3, SLIT1, SMIM24, SPATA6L, SPNS3, STAT5A, TESPA1, TEX35, TFDP2, TRARG1, TRAT1, TRAV22, TRBC2, TRDC, TSHR, TSPAN7, TTLL9, TTTY5,
TTYH1, U2AF2, ULK4, VASH2, VIPR2, XCR1, XK, XPNPEP2, XYLB, YBX2, ZAP70, ZBTB16, ZC3HAV1L, ZGRF1, ZNF219, ZNF22-AS1, ZNF423, ZNF575

Gene set: PEER HAEMATOPOIETIC AND LYMPHOID TISSUE
